microRNA set: MYH10
Species: Homo sapiens
Database: miEAA, NPInter mature

microRNAs (98):
- hsa-miR-4282
- hsa-miR-1297
- hsa-miR-450a-5p
- hsa-miR-593-3p
- hsa-miR-548n
- hsa-miR-550a-3p
- hsa-miR-181a-2-3p
- hsa-miR-518e-3p
- hsa-miR-518d-3p
- hsa-miR-150-3p
- hsa-miR-340-3p
- hsa-miR-513a-3p
- hsa-miR-219a-2-3p
- hsa-miR-551b-3p
- hsa-miR-15b-3p
- hsa-miR-433-3p
- hsa-miR-374b-3p
- hsa-miR-381-3p
- hsa-miR-518f-3p
- hsa-miR-30a-3p
- hsa-miR-30e-3p
- hsa-miR-137-3p
- hsa-miR-578
- hsa-miR-654-3p
- hsa-miR-625-3p
- hsa-miR-30d-3p
- hsa-miR-525-3p
- hsa-miR-517-5p
- hsa-miR-526a-5p
- hsa-miR-548a-3p
- hsa-miR-511-5p
- hsa-miR-4317
- hsa-miR-200c-3p
- hsa-miR-323a-3p
- hsa-miR-600
- hsa-miR-519b-3p
- hsa-miR-219a-1-3p
- hsa-miR-421
- hsa-miR-200b-3p
- hsa-miR-519a-3p
- hsa-miR-190a-5p
- hsa-miR-770-5p
- hsa-miR-520c-3p
- hsa-miR-3145-3p
- hsa-miR-200a-3p
- hsa-miR-524-3p
- hsa-miR-505-3p
- hsa-miR-1299
- hsa-miR-4289
- hsa-miR-374a-3p
- hsa-miR-548e-3p
- hsa-miR-548c-3p
- hsa-miR-1304-5p
- hsa-miR-155-3p
- hsa-miR-26b-3p
- hsa-miR-3115
- hsa-miR-29a-3p
- hsa-miR-601
- hsa-miR-106b-3p
- hsa-miR-575
- hsa-miR-519c-3p
- hsa-miR-1231
- hsa-miR-548o-3p
- hsa-miR-3197
- hsa-miR-522-3p
- hsa-miR-2054
- hsa-miR-132-3p
- hsa-miR-655-3p
- hsa-miR-23a-3p
- hsa-miR-190b-5p
- hsa-miR-30b-3p
- hsa-miR-32-3p
- hsa-miR-628-3p
- hsa-miR-503-5p
- hsa-miR-2278
- hsa-miR-300
- hsa-miR-664a-3p
- hsa-miR-582-3p
- hsa-miR-1323
- hsa-miR-668-3p
- hsa-miR-26a-2-3p
- hsa-miR-128-3p
- hsa-miR-548f-3p
- hsa-miR-1283
- hsa-miR-877-3p
- hsa-miR-431-3p
- hsa-miR-602
- hsa-miR-520d-3p
- hsa-miR-523-3p
- hsa-miR-212-3p
- hsa-miR-548l
- hsa-miR-30c-1-3p
- hsa-miR-616-3p
- hsa-miR-380-3p
- hsa-miR-548d-3p
- hsa-miR-7-2-3p
- hsa-miR-539-5p
- hsa-miR-1272
